Tobacco Use Disorder
Homo sapiens, Enrichr library DisGeNET

Set type: genes associated with a disease
Resource: https://www.disgenet.org

Genes (17):
TH, AHR, CHRNA5, CHRNA3, CHRNA7, DRD2, RHOA, LCP1, LYSMD3, SHC3, CYP2A6, CXCL8, PLEKHG1, BDNF, RPTOR, MIR218-2, IL6
